Kinase: ERBB4 (erb-b2 receptor tyrosine kinase 4)
Species: Homo sapiens
Database: KEA3, ARCHS4.coexp library
Content: genes co-expressed with the kinase across public RNA-seq samples

Co-expressed genes (300):
P3H2, PDHA1, TMTC3, IGDCC4, FGF17, MEPE, NT5DC3, OXTR, FAM234B, MORF4L1, NRXN1, TBL1XR1, SYN3, MCF2L2, SYNC, PDHB, ZNF571, ZNF518B, LIFR, STC1, NXPH1, MAGEB3, ANO4, APC, MRPL22,
PDS5B, ZNF532, CA5B, CXADR, SERINC5, BMPER, CAMK2D, NBEA, TMSB15B, DAB1, GAD1, ENPP7P1, BTBD8, N4BP2, EOMES, CCDC90B, MAGEB17, BNIP3P22, GYPE, GRP, CSRNP3, ST8SIA5, SLC5A4, THSD7B, TMEM41B,
SERHL2, MAGI2, ENAH, VEZT, FER, NR6A1, BEX3, COL5A2, OR5P3, LAPTM4B, GRIK2, NRXN3, ARSL, CXADRP3, DKK4, MIMS1, CWC27, FREM1, TCEAL9, GATA6, B4GALT4, STEAP1B, CNTNAP2, GYPB, EML4,
SERPINB9, MTCYBP32, TCEAL8, OR5P2, PGBD4P4, CTSV, ODAD2, OTX2, LEFTY1, CHL1, DCP2, SALL4, ZDHHC2, TRMT44, TRPC4, LEFTY2, KLHL28, TMEM14B, HBS1L, ZNF772, DSCAM, PTGR1, PHACTR2, PRSS35, PDZRN4,
ARHGAP28, SLC2A3, CCNG1, PLSCR1, UNC5D, DCPH1, ZNF91, DCUN1D1, ZNF826P, ANKRD6, UBA6, MMS22L, CYP26A1, PPP1CB, SIPA1L2, BAG4, CYP46A1, LRRCC1, ZIC3, FZD5, KIDINS220, MARCHF6, OR11L1, RAP2B, DCX,
VSTM2A, GSC, PLSCR2, SRP9, BMP2, RAB18, RAP2C, CCDC141, ST8SIA4, HAS2, MSH6, ZDHHC21, SLC35A3, ROR2, CCDC182, BNIP3P17, KCNT2, RAB3B, ZNF626, FGD6, GLRA2, GNAL, ZNF529, NOS2P2, ACSM4,
ZNF37CP, CECR7, FAM184A, MYCT1, HAPLN1, GRIN2B, COL6A4P2, GPC6, SMU1, RPS3AP34, MCC, NMNAT1P3, MIR1915HG, TUB, NUDT4, PTBP2, GRIA4, CBR4, MTMR9, TUT4, RBBP4, MLLT11, LACTBL1, ATRX, CPSF1P1,
SEMA3E, OVCH2, CDH2, RPL23AP52, SMAD2, RO60, GRPR, OR52A1, SLX4IP, SRGAP2C, HSPD1P11, MANEA, SKIL, TRABD2B, FGF12, RUNX1T1, PLPP4, SHISA2, ADAMTS19, CAP2, LHX1, PABPC4L, TRAPPC6B, WNK3, IDH1,
ZIC2, ARHGAP42, PRPF39, DPYSL2, RNF152, KALRN, GATA4, RUFY2, GPR83, MAPK10, FAM117B, TMEM132B, IFT81, RFPL3, ARL4D, SRGAP2B, TSPAN12, MRPL50P1, LDB2, GDAP1, CCDC81, CCDC127, MAP2, EIF2S3, POLB,
GAPDHP56, LRIG3, SLCO2A1, LGR5, CALCR, FNBP1L, ACOX3, FZD7, CCNQP1, KLF8, STRN3, CER1, WNT3, CRIPTO, MTCO2P24, MSMO1, TCF4, UBE4A, RIPPLY1, SEPTIN14P12, RFPL2, ZNF90, NCAM1, MIXL1, SLC10A4,
SNHG33, AKAP9, GCNT1, C1GALT1, ZNF124, RAB17, ZNF286A, SIAH3, DAAM1, MDH1, PFN2, AEBP2, PAFAH1B2, DELEC1, OR5E1P, GRIA1, SOX11, NODAL, RDX, SNRPCP9, CCKBR, MYT1L, ENPP7P8, MAGI3, RGS8,
CCNYL1, PSKH2, ETNK1, MARCKS, WDR72, ABCC9, ELOVL2, RAP2A, AP1S2, SAR1A, CALM2, CRIPTOP6, ABCA1, CASK, CRIPTO3, RHOBTB3, ST8SIA1, SOX4, PTPRD, PCNP, CEP290, NEXMIF, AGL, MAP1B, YWHAZ
